# metal ion binding (part 2 of 2)

Organism: Homo sapiens
Source: Harmonizome dataset GO Molecular Function Annotations 2015
Set type: molecular function

Interacting selectively and non-covalently with any metal ion. (Gene Ontology, GO_0046872)

Genes, continued:
PCDHB4, PCDHB5, PCDHB6, PCDHB7, PCDHB8, PCDHB9, PCDHGA1, PCDHGA10, PCDHGA11, PCDHGA12, PCDHGA2, PCDHGA3, PCDHGA4, PCDHGA5, PCDHGA6, PCDHGA7, PCDHGA8, PCDHGA9, PCDHGB1, PCDHGB2, PCDHGB3, PCDHGB4, PCDHGB5, PCDHGB6, PCDHGB7,
PCDHGC3, PCDHGC4, PCDHGC5, PCGF1, PCGF2, PCGF3, PCGF5, PCGF6, PCK1, PCK2, PCLO, PDCD2, PDCD6, PDE10A, PDE11A, PDE12, PDE1A, PDE1B, PDE1C, PDE2A, PDE3A, PDE3B, PDE4A, PDE4B, PDE4C,
PDE4D, PDE5A, PDE6A, PDE6B, PDE6C, PDE7A, PDE7B, PDE8A, PDE8B, PDE9A, PDF, PDLIM1, PDLIM2, PDLIM3, PDLIM4, PDLIM5, PDLIM7, PDP1, PDP2, PDSS1, PDXK, PDXP, PDZD8, PDZRN3, PDZRN4,
PEF1, PEG10, PEG3, PELO, PEPD, PEX10, PEX12, PEX2, PFAS, PFKL, PFKM, PFKP, PGGT1B, PGLYRP1, PGLYRP2, PGLYRP3, PGLYRP4, PGM1, PGM2, PGM2L1, PGM3, PGM5, PGP, PGR, PGS1,
PHC1, PHC2, PHC3, PHEX, PHF1, PHF10, PHF11, PHF12, PHF13, PHF14, PHF19, PHF2, PHF20, PHF20L1, PHF21A, PHF21B, PHF23, PHF24, PHF3, PHF6, PHF7, PHF8, PHLPP1, PHLPP2, PHOSPHO1,
PHOSPHO2, PHRF1, PHYH, PHYHD1, PI4K2A, PIAS1, PIAS2, PIAS3, PIAS4, PICK1, PIF1, PIKFYVE, PIM1, PINK1, PIR, PITPNM1, PITPNM2, PITPNM3, PITRM1, PJA1, PJA2, PKD1L2, PKD2, PKD2L1, PKD2L2,
PKDREJ, PKLR, PKM, PKMYT1, PLA2G10, PLA2G12A, PLA2G12B, PLA2G1B, PLA2G2A, PLA2G2D, PLA2G2E, PLA2G2F, PLA2G3, PLA2G4A, PLA2G4D, PLA2G4E, PLA2G4F, PLA2G5, PLAG1, PLAGL1, PLAGL2, PLCB1, PLCB2, PLCB3, PLCB4,
PLCD1, PLCD3, PLCD4, PLCG1, PLCH1, PLCH2, PLCZ1, PLD6, PLEKHF1, PLEKHF2, PLEKHM1, PLEKHM3, PLOD1, PLOD2, PLOD3, PLS1, PLS3, PLSCR1, PLSCR2, PLSCR3, PLSCR4, PM20D1, PML, PMM1, PMPCA,
PMPCB, PNKD, PNLIP, PNLIPRP1, PNLIPRP2, PNMA3, POC1B-GALNT4, POGZ, POLA1, POLB, POLD1, POLE, POLH, POLI, POLK, POLL, POLM, POLR1A, POLR1B, POLR1H, POLR2A, POLR2B, POLR2I, POLR2K, POLR2L,
POLR3A, POLR3B, POLR3K, POMT1, POMT2, PON1, PON2, PON3, POR, PPA1, PPA2, PPARA, PPARD, PPARG, PPAT, PPEF1, PPEF2, PPM1A, PPM1B, PPM1D, PPM1E, PPM1F, PPM1G, PPM1K, PPM1L,
PPM1M, PPM1N, PPP1CA, PPP1CB, PPP1CC, PPP1R10, PPP2CA, PPP2CB, PPP2R3A, PPP2R3C, PPP3CA, PPP3CB, PPP3CC, PPP3R1, PPP3R2, PPP4C, PPP5C, PPP6C, PPTC7, PRDM1, PRDM10, PRDM12, PRDM13, PRDM14, PRDM15,
PRDM16, PRDM2, PRDM4, PRDM5, PRDM6, PRDM8, PRDM9, PRF1, PRICKLE1, PRICKLE2, PRICKLE3, PRICKLE4, PRIM1, PRIM2, PRIMPOL, PRKAA1, PRKAA2, PRKACB, PRKCA, PRKCB, PRKCD, PRKCE, PRKCG, PRKCH, PRKCI,
PRKCQ, PRKCSH, PRKCZ, PRKD1, PRKD2, PRKD3, PRKN, PRLR, PRMT3, PRNP, PROC, PROCA1, PROS1, PROZ, PRPS1, PRPS1L1, PRPS2, PRPSAP1, PRPSAP2, PRR3, PRRG1, PRRG2, PRRG3, PRRG4, PRSS1,
PRSS2, PRSS3, PRTFDC1, PRUNE1, PRUNE2, PSMD14, PSPH, PTEN, PTER, PTGIS, PTGR1, PTGR2, PTGR3, PTGS1, PTGS2, PTPN1, PTS, PTX4, PUDP, PVALB, PXDN, PXDNL, PXN, PYGO1, PYGO2,
QPCT, QPCTL, QTRT1, QTRT2, RAB11FIP3, RAB11FIP4, RABGEF1, RABGGTA, RABGGTB, RABIF, RACGAP1, RAD18, RAD50, RAF1, RAG1, RAG2, RAI1, RANBP2, RAPGEF2, RAPSN, RARA, RARB, RARG, RASA2, RASA3,
RASA4, RASA4B, RASAL1, RASEF, RASGRP1, RASGRP2, RASGRP3, RASGRP4, RASSF1, RASSF5, RBBP6, RBCK1, RBM10, RBM20, RBM22, RBM26, RBM27, RBM4, RBM4B, RBM5, RBSN, RBX1, RC3H1, RC3H2, RCHY1,
RCN1, RCN2, RCN3, RCVRN, RECQL4, REG4, RELN, REPIN1, REPS1, REPS2, RERE, REST, RET, REV1, REV3L, RFESD, RFFL, RFK, RFNG, RFPL1, RFPL2, RFPL3, RFPL4A, RFPL4AL1, RFPL4B,
RFWD3, RGN, RHBDL3, RHEB, RHEBL1, RHO, RHOT1, RHOT2, RHOU, RHOV, RIGI, RIMKLA, RIMKLB, RIMS1, RIMS2, RING1, RIOX1, RIOX2, RLF, RLIM, RNASEH1, RNASEH2A, RNASEL, RNF10, RNF103,
RNF11, RNF111, RNF112, RNF113A, RNF113B, RNF114, RNF115, RNF121, RNF122, RNF123, RNF125, RNF126, RNF128, RNF13, RNF130, RNF133, RNF135, RNF138, RNF139, RNF14, RNF141, RNF144A, RNF144B, RNF145, RNF146,
RNF148, RNF149, RNF150, RNF151, RNF152, RNF157, RNF166, RNF167, RNF168, RNF169, RNF17, RNF170, RNF175, RNF180, RNF181, RNF182, RNF183, RNF185, RNF186, RNF187, RNF19A, RNF19B, RNF2, RNF20, RNF207,
RNF208, RNF212, RNF212B, RNF213, RNF214, RNF215, RNF216, RNF217, RNF220, RNF222, RNF223, RNF224, RNF24, RNF25, RNF26, RNF31, RNF32, RNF34, RNF38, RNF39, RNF4, RNF40, RNF41, RNF43, RNF44,
RNF5, RNF6, RNF7, RNF8, RNFT1, RNFT2, RNPEP, RNPEPL1, RO60, ROCK1, ROCK2, RORA, RORC, RP9, RPA1, RPAIN, RPAP2, RPE, RPE65, RPEL1, RPH3A, RPH3AL, RPL37, RPL37A, RPP21,
RPS27, RPS27A, RPS27L, RPS29, RPS6KA1, RPS6KA2, RPS6KA3, RPS6KA4, RPS6KA5, RPS6KA6, RPTN, RRAGC, RREB1, RRM2, RRM2B, RSAD1, RSAD2, RSF1, RSPRY1, RTCB, RTEL1, RTL3, RTL4, RTN4IP1, RUFY1,
RUFY2, RUFY4, RUNX1T1, RXFP1, RXRA, RXRB, RXRG, RYBP, RYR2, RYR3, S100A1, S100A10, S100A11, S100A12, S100A13, S100A14, S100A16, S100A2, S100A3, S100A4, S100A5, S100A6, S100A7, S100A7A, S100A8,
S100A9, S100B, S100G, S100P, S100Z, SALL1, SALL2, SALL3, SALL4, SAMHD1, SAP30, SAP30L, SAR1B, SC5D, SCAF11, SCAPER, SCD, SCD5, SCEL, SCGN, SCIN, SCN9A, SCO1, SCO2, SCRT1,
SCRT2, SCUBE1, SCUBE2, SCUBE3, SDF4, SDHB, SDHC, SDHD, SEC23A, SEC23B, SEC23IP, SEC24A, SEC24B, SEC24C, SEC24D, SELENOI, SELENON, SETDB1, SETDB2, SETMAR, SF1, SF3A2, SF3A3, SGCA, SGCE,
SGSH, SH3RF1, SH3RF2, SH3RF3, SHANK3, SHARPIN, SHH, SHPRH, SIAH1, SIAH2, SIAH3, SIK2, SIK3, SIRT1, SIRT2, SIRT3, SIRT4, SIRT5, SIRT6, SIRT7, SIVA1, SKI, SLC11A2, SLC24A2, SLC25A12,
SLC25A13, SLC25A23, SLC25A24, SLC25A25, SLC2A4RG, SLC30A5, SLC30A8, SLC34A2, SLC8A1, SLIT1, SLIT2, SLIT3, SLU7, SMAD1, SMAD2, SMAD3, SMAD4, SMAD5, SMAD6, SMAD7, SMAD9, SMAP1, SMAP2, SMG1, SMG6,
SMOC1, SMOC2, SMPD2, SMPD3, SMPD4, SMYD1, SMYD2, SMYD3, SMYD4, SMYD5, SNAI1, SNAI2, SNAI3, SNCA, SNCB, SNED1, SNRK, SNRNP48, SNRPC, SOBP, SOD1, SOD2, SOD3, SORBS2, SORD,
SP1, SP110, SP140, SP140L, SP2, SP3, SP4, SP5, SP6, SP7, SP8, SP9, SPARC, SPARCL1, SPATA21, SPG7, SPHK1, SPOCK1, SPOCK2, SPOCK3, SPON2, SPRTN, SPTA1, SPTAN1, SQSTM1,
SREK1IP1, SRI, SRPK1, SRPK2, SRR, SRSF7, ST18, STAC, STAC2, STAC3, STAMBP, STAMBPL1, STEAP1, STEAP2, STEAP3, STEAP4, STIM1, STIM2, STK11, STK24, STK25, STK26, STK3, STK32A, STK32B,
STK32C, STK36, STK38, STK38L, STK4, STS, SUCLA2, SULF1, SULF2, SUMF1, SUMF2, SUOX, SUPT4H1, SUSD1, SUV39H1, SUV39H2, SUZ12, SVEP1, SWAP70, SYT1, SYT10, SYT11, SYT12, SYT13, SYT14,
SYT16, SYT17, SYT2, SYT3, SYT4, SYT5, SYT6, SYT7, SYT8, SYT9, SYTL1, SYTL2, SYTL3, SYTL4, SYTL5, SYVN1, TAB2, TAB3, TADA2A, TADA2B, TAF15, TAF1B, TAF2, TAF3, TANK,
TATDN1, TATDN2, TATDN3, TAX1BP1, TBC1D8B, TBC1D9, TBC1D9B, TBXAS1, TC2N, TCEA1, TCEA2, TCEA3, TCF19, TCF20, TCHH, TCN2, TDO2, TDP2, TDRD1, TEC, TENT2, TENT4A, TENT4B, TERT, TES,
TESC, TESK1, TESK2, TESMIN, TET1, TET2, TET3, TEX13A, TF, TGFB1I1, TGFBR1, TGFBR2, TGM1, TGM2, TGM3, TGM4, TGM5, TGM6, TGM7, TH, THAP1, THAP10, THAP11, THAP12, THAP2,
THAP3, THAP4, THAP5, THAP6, THAP7, THAP8, THAP9, THBD, THBS1, THBS2, THBS3, THBS4, THG1L, THOP1, THRA, THRB, THTPA, TIMM10, TIMM10B, TIMM13, TIMM8A, TIMM8B, TIMM9, TIMP1, TIMP2,
TIMP3, TIMP4, TIPARP, TK1, TKFC, TKT, TKTL1, TKTL2, TLL1, TLL2, TMEM129, TMEM163, TMLHE, TMPPE, TNFAIP3, TNFRSF11A, TNFSF10, TNK2, TNKS, TNKS2, TNNC1, TNNC2, TNNI1, TNNI3, TNP2,
TNS2, TOE1, TOP2A, TOP2B, TOP3A, TOPAZ1, TOPORS, TP53, TP53I3, TP63, TP73, TPD52, TPH1, TPH2, TPM4, TPO, TPP1, TPT1, TRABD2A, TRABD2B, TRAF1, TRAF2, TRAF3, TRAF4, TRAF5,
TRAF6, TRAF7, TRAFD1, TRAIP, TRERF1, TREX1, TREX2, TRHDE, TRIM10, TRIM11, TRIM13, TRIM14, TRIM15, TRIM16, TRIM17, TRIM2, TRIM21, TRIM22, TRIM23, TRIM24, TRIM25, TRIM26, TRIM27, TRIM28, TRIM29,
TRIM3, TRIM31, TRIM32, TRIM33, TRIM34, TRIM35, TRIM36, TRIM37, TRIM38, TRIM39, TRIM4, TRIM40, TRIM41, TRIM42, TRIM43, TRIM43B, TRIM44, TRIM45, TRIM46, TRIM47, TRIM48, TRIM49, TRIM49B, TRIM49C, TRIM5,
TRIM50, TRIM51, TRIM52, TRIM54, TRIM55, TRIM56, TRIM58, TRIM59, TRIM6, TRIM6-TRIM34, TRIM60, TRIM61, TRIM62, TRIM63, TRIM64, TRIM64B, TRIM65, TRIM66, TRIM67, TRIM68, TRIM69, TRIM7, TRIM71, TRIM72, TRIM73,
TRIM74, TRIM77, TRIM8, TRIM9, TRIML1, TRIP4, TRIP6, TRIT1, TRMT1, TRMT13, TRMT1L, TRMT44, TRPM6, TRPM7, TRPS1, TSHZ1, TSHZ2, TSHZ3, TSLIG1, TSNAX, TSSK1B, TSSK2, TSSK3, TSSK4, TSSK6,
TTC3, TTF2, TTN, TTYH1, TUT1, TUT4, TUT7, TXNRD2, TYR, TYRP1, TYW1, TYW1B, TYW5, U2AF1L4, UBA2, UBA5, UBOX5, UBR1, UBR2, UBR3, UBR4, UBR5, UBR7, UGP2, UHRF1,
UHRF2, UMOD, UMODL1, UNC13A, UNC13B, UNC13C, UNK, UNKL, UPB1, UPF1, UQCRC1, UQCRC2, UQCRFS1, USP13, USP16, USP19, USP2, USP20, USP21, USP22, USP3, USP32, USP33, USP39, USP4,
USP44, USP45, USP49, USP5, USP51, UTRN, UTY, VAT1, VAT1L, VAV1, VAV2, VAV3, VCAN, VDR, VEZF1, VIL1, VLDLR, VPS11, VPS18, VPS29, VPS41, VPS8, VSNL1, VWCE, WBP4,
WDFY1, WDFY2, WDFY3, WEE1, WEE2, WIZ, WRN, WRNIP1, WT1, WTIP, XAF1, XDH, XIAP, XPA, XPNPEP1, XPNPEP2, XPNPEP3, XRN2, YAF2, YBEY, YDJC, YME1L1, YOD1, YY1, YY2,
ZACN, ZBBX, ZBED1, ZBED2, ZBED3, ZBED4, ZBED5, ZBED6, ZBTB1, ZBTB10, ZBTB11, ZBTB12, ZBTB14, ZBTB16, ZBTB17, ZBTB18, ZBTB2, ZBTB20, ZBTB21, ZBTB22, ZBTB24, ZBTB25, ZBTB26, ZBTB3, ZBTB32,
ZBTB33, ZBTB34, ZBTB35, ZBTB37, ZBTB38, ZBTB39, ZBTB4, ZBTB40, ZBTB41, ZBTB42, ZBTB43, ZBTB44, ZBTB45, ZBTB46, ZBTB47, ZBTB48, ZBTB49, ZBTB5, ZBTB6, ZBTB7A, ZBTB7B, ZBTB7C, ZBTB8A, ZBTB8B, ZBTB9,
ZC2HC1A, ZC2HC1B, ZC2HC1C, ZC3H10, ZC3H11A, ZC3H12A, ZC3H12B, ZC3H12C, ZC3H12D, ZC3H13, ZC3H14, ZC3H15, ZC3H18, ZC3H3, ZC3H4, ZC3H6, ZC3H7A, ZC3H7B, ZC3H8, ZC3HAV1, ZC3HC1, ZC4H2, ZCCHC10, ZCCHC12, ZCCHC13,
ZCCHC14, ZCCHC17, ZCCHC18, ZCCHC2, ZCCHC24, ZCCHC3, ZCCHC4, ZCCHC7, ZCCHC8, ZCCHC9, ZCRB1, ZCWPW1, ZCWPW2, ZDBF2, ZDHHC1, ZDHHC11, ZDHHC11B, ZDHHC12, ZDHHC13, ZDHHC14, ZDHHC15, ZDHHC16, ZDHHC17, ZDHHC18, ZDHHC19,
ZDHHC2, ZDHHC20, ZDHHC21, ZDHHC22, ZDHHC23, ZDHHC24, ZDHHC3, ZDHHC4, ZDHHC5, ZDHHC6, ZDHHC7, ZDHHC8, ZDHHC9, ZEB1, ZEB2, ZFAND1, ZFAND2A, ZFAND2B, ZFAND3, ZFAND4, ZFAND5, ZFAND6, ZFAT, ZFC3H1, ZFHX2,
ZFHX3, ZFHX4, ZFP1, ZFP14, ZFP2, ZFP28, ZFP3, ZFP30, ZFP36, ZFP36L1, ZFP36L2, ZFP37, ZFP41, ZFP42, ZFP57, ZFP62, ZFP64, ZFP69, ZFP69B, ZFP82, ZFP90, ZFP91, ZFP92, ZFPL1, ZFPM1,
ZFPM2, ZFR, ZFR2, ZFTRAF1, ZFX, ZFY, ZFYVE1, ZFYVE16, ZFYVE19, ZFYVE21, ZFYVE26, ZFYVE27, ZFYVE28, ZFYVE9, ZGLP1, ZGPAT, ZGRF1, ZHX1, ZHX2, ZHX3, ZIC1, ZIC2, ZIC3, ZIC4, ZIC5,
ZIK1, ZIM2, ZIM3, ZKSCAN1, ZKSCAN2, ZKSCAN3, ZKSCAN4, ZKSCAN5, ZKSCAN7, ZKSCAN8, ZMAT1, ZMAT2, ZMAT3, ZMAT4, ZMAT5, ZMIZ1, ZMIZ2, ZMPSTE24, ZMYM1, ZMYM2, ZMYM3, ZMYM4, ZMYM5, ZMYM6, ZMYND10,
ZMYND11, ZMYND12, ZMYND15, ZMYND19, ZMYND8, ZNF10, ZNF100, ZNF101, ZNF106, ZNF107, ZNF112, ZNF114, ZNF117, ZNF12, ZNF121, ZNF124, ZNF132, ZNF133, ZNF134, ZNF135, ZNF136, ZNF138, ZNF14, ZNF140, ZNF141,
ZNF142, ZNF143, ZNF146, ZNF148, ZNF154, ZNF155, ZNF157, ZNF16, ZNF160, ZNF165, ZNF169, ZNF17, ZNF174, ZNF175, ZNF18, ZNF180, ZNF181, ZNF182, ZNF184, ZNF185, ZNF189, ZNF19, ZNF195, ZNF197, ZNF2,
ZNF20, ZNF200, ZNF202, ZNF205, ZNF207, ZNF208, ZNF211, ZNF212, ZNF213, ZNF214, ZNF215, ZNF217, ZNF219, ZNF22, ZNF221, ZNF222, ZNF223, ZNF224, ZNF225, ZNF226, ZNF227, ZNF229, ZNF23, ZNF230, ZNF232,
ZNF233, ZNF234, ZNF235, ZNF236, ZNF239, ZNF24, ZNF248, ZNF25, ZNF250, ZNF251, ZNF253, ZNF254, ZNF256, ZNF257, ZNF26, ZNF260, ZNF263, ZNF264, ZNF266, ZNF267, ZNF268, ZNF273, ZNF274, ZNF275, ZNF276,
ZNF277, ZNF28, ZNF280A, ZNF280B, ZNF280C, ZNF280D, ZNF281, ZNF282, ZNF283, ZNF284, ZNF285, ZNF286A, ZNF286B, ZNF287, ZNF292, ZNF296, ZNF3, ZNF30, ZNF300, ZNF302, ZNF304, ZNF311, ZNF316, ZNF317, ZNF318,
ZNF319, ZNF32, ZNF320, ZNF322, ZNF324, ZNF324B, ZNF326, ZNF329, ZNF331, ZNF333, ZNF334, ZNF335, ZNF337, ZNF33A, ZNF33B, ZNF34, ZNF341, ZNF343, ZNF345, ZNF346, ZNF347, ZNF35, ZNF350, ZNF354A, ZNF354B,
ZNF354C, ZNF358, ZNF362, ZNF366, ZNF367, ZNF37A, ZNF382, ZNF383, ZNF384, ZNF385A, ZNF385B, ZNF385D, ZNF391, ZNF394, ZNF395, ZNF396, ZNF397, ZNF398, ZNF404, ZNF407, ZNF408, ZNF41, ZNF410, ZNF414, ZNF415,
ZNF416, ZNF417, ZNF418, ZNF419, ZNF420, ZNF423, ZNF425, ZNF426, ZNF428, ZNF429, ZNF43, ZNF430, ZNF431, ZNF432, ZNF433, ZNF436, ZNF438, ZNF439, ZNF44, ZNF440, ZNF441, ZNF442, ZNF443, ZNF444, ZNF445,
ZNF446, ZNF449, ZNF45, ZNF451, ZNF454, ZNF460, ZNF461, ZNF462, ZNF467, ZNF468, ZNF469, ZNF470, ZNF471, ZNF473, ZNF474, ZNF479, ZNF48, ZNF480, ZNF483, ZNF484, ZNF485, ZNF486, ZNF488, ZNF490, ZNF491,
ZNF492, ZNF493, ZNF496, ZNF497, ZNF500, ZNF501, ZNF502, ZNF503, ZNF506, ZNF507, ZNF510, ZNF511, ZNF512, ZNF512B, ZNF513, ZNF514, ZNF516, ZNF517, ZNF518A, ZNF518B, ZNF519, ZNF521, ZNF524, ZNF526, ZNF527,
ZNF528, ZNF529, ZNF530, ZNF532, ZNF534, ZNF536, ZNF540, ZNF541, ZNF543, ZNF544, ZNF546, ZNF547, ZNF548, ZNF549, ZNF550, ZNF551, ZNF552, ZNF554, ZNF555, ZNF556, ZNF557, ZNF558, ZNF559, ZNF560, ZNF561,
ZNF562, ZNF563, ZNF564, ZNF565, ZNF566, ZNF567, ZNF568, ZNF569, ZNF57, ZNF570, ZNF571, ZNF572, ZNF573, ZNF574, ZNF575, ZNF576, ZNF577, ZNF578, ZNF579, ZNF580, ZNF581, ZNF582, ZNF583, ZNF584, ZNF585A,
ZNF585B, ZNF586, ZNF587, ZNF587B, ZNF589, ZNF592, ZNF593, ZNF594, ZNF596, ZNF597, ZNF598, ZNF599, ZNF600, ZNF605, ZNF606, ZNF607, ZNF608, ZNF609, ZNF610, ZNF611, ZNF613, ZNF614, ZNF615, ZNF616, ZNF618,
ZNF619, ZNF620, ZNF621, ZNF622, ZNF623, ZNF624, ZNF625, ZNF626, ZNF627, ZNF628, ZNF629, ZNF630, ZNF638, ZNF639, ZNF641, ZNF644, ZNF646, ZNF648, ZNF649, ZNF652, ZNF653, ZNF654, ZNF655, ZNF658, ZNF660,
ZNF662, ZNF664, ZNF665, ZNF667, ZNF668, ZNF669, ZNF670, ZNF671, ZNF672, ZNF674, ZNF675, ZNF676, ZNF677, ZNF679, ZNF680, ZNF681, ZNF682, ZNF683, ZNF684, ZNF687, ZNF688, ZNF689, ZNF69, ZNF691, ZNF692,
ZNF695, ZNF696, ZNF697, ZNF699, ZNF7, ZNF70, ZNF700, ZNF701, ZNF703, ZNF704, ZNF705A, ZNF705D, ZNF705G, ZNF706, ZNF707, ZNF708, ZNF709, ZNF71, ZNF710, ZNF711, ZNF713, ZNF714, ZNF716, ZNF718, ZNF721,
ZNF726, ZNF727, ZNF728, ZNF729, ZNF730, ZNF732, ZNF735, ZNF736, ZNF737, ZNF74, ZNF740, ZNF746, ZNF749, ZNF750, ZNF75A, ZNF75D, ZNF76, ZNF761, ZNF763, ZNF764, ZNF765, ZNF766, ZNF768, ZNF77, ZNF770,
ZNF771, ZNF772, ZNF773, ZNF774, ZNF775, ZNF776, ZNF777, ZNF778, ZNF780A, ZNF780B, ZNF781, ZNF782, ZNF784, ZNF785, ZNF786, ZNF787, ZNF789, ZNF79, ZNF790, ZNF791, ZNF792, ZNF793, ZNF799, ZNF8, ZNF80,
ZNF800, ZNF804A, ZNF804B, ZNF805, ZNF808, ZNF81, ZNF812P, ZNF813, ZNF814, ZNF816, ZNF821, ZNF823, ZNF827, ZNF829, ZNF83, ZNF830, ZNF831, ZNF835, ZNF836, ZNF837, ZNF839, ZNF84, ZNF841, ZNF843, ZNF844,
ZNF845, ZNF846, ZNF85, ZNF850, ZNF853, ZNF860, ZNF862, ZNF865, ZNF875, ZNF878, ZNF879, ZNF880, ZNF883, ZNF891, ZNF90, ZNF91, ZNF92, ZNF93, ZNF98, ZNF99, ZNFX1, ZNHIT1, ZNHIT2, ZNHIT3, ZNHIT6,
ZNRF1, ZNRF2, ZNRF3, ZNRF4, ZPR1, ZRANB1, ZRANB2, ZRANB3, ZRSR2, ZSCAN1, ZSCAN10, ZSCAN16, ZSCAN18, ZSCAN2, ZSCAN20, ZSCAN21, ZSCAN22, ZSCAN23, ZSCAN25, ZSCAN26, ZSCAN29, ZSCAN30, ZSCAN31, ZSCAN32, ZSCAN4,
ZSCAN5A, ZSCAN5B, ZSCAN9, ZSWIM1, ZSWIM2, ZSWIM3, ZSWIM4, ZSWIM5, ZSWIM6, ZSWIM7, ZSWIM8, ZUP1, ZXDA, ZXDB, ZXDC, ZYX, ZZEF1, ZZZ3

Link: http://amigo.geneontology.org/amigo/term/GO:0046872
